Organism: Homo sapiens
Source: TFLink, small- and large-scale evidence (part 1 of 2)

Targets (4018):
ARL4A, ATP7B, SMIM19, ZNF132, IRF9, IFT38, POLR3B, DLX2, TBCC, FBXO25, SNRNP25, CFAP97, MS4A7, WDR76, ZBTB7A, ZBTB41, MORN4, SMIM12, ELAVL1, ANKRD39, SLX9, PPP2R5D, C1QTNF6, TBX6, ZNF222,
TRMT6, PPP1R3C, MRPS18B, PRMT2IP, PPP1R13L, GPR108, MICALL1, NAGA, DDX49, ATP13A4, DCUN1D1, BRMS1, PNN, SPSB4, BAHCC1, BRCA1, METAP1, MAST3, NLRP14, ZNF503, SLC68A1, CALR3, PRR11, PIGZ, GALE,
PCDHGC4, WDR83OS, GNA12, PDCD6, GRHL1, ANKRD49, SLC1A2, ZNF709, PRRG2, F11R, TGS1, SLC35B1, SRRM1, ATP6AP2, DACT3, RBSN, TBP, DHX40, PCDHGC3, MRPS24, ABAT, INPP5B, DCAKD, DNPH1, ZFP36L1,
CDKN2A, ATP5F1B, RHOQ, COX6B1, ANG, PDK2, RWDD1, DHRS7B, GARNL3, H2BC21, MLH1, RERE, VBP1, MED7, AP3S2, MANF, HRAS, WBP1L, FEM1B, CKS2, B4GAT1, KBTBD4, CSTB, UPF1, TRDMT1,
DMXL1, HNRNPLL, ADAMTS3, RNASEK-C17orf49, NPFF, ZNF730, DLG1, ODAD3, RAD9B, GALK2, MRGPRE, ZNF136, KLF10, PPIP5K2, BMP8A, LRRC28, KHDRBS2, DDX51, DEXI, PTP4A1, FAM218A, MTIF3, PCNA, SYVN1, XBP1,
ZNF782, CAND1, PCYT1A, PSMC3IP, MMD2, CSKMT, SAR1A, SOCS2, UTP3, KIF14, G3BP2, PSPN, GSTM5, NUMA1, CENPN, RPUSD4, ATP2B1, RPL37, H2BC4, IGLV5-45, PTDSS2, WDPCP, BUB3, FOXJ1, GCA,
PRKD2, AGAP3, CKS1B, LYRM7, PIF1, MED24, RNF13, PPP2R2D, FZD5, ISCA2, PMEL, CCL2, MAP3K9, NDUFS8, SARNP, MSH2, ATP1B1, GIPC1, SAXO6, IER5, PCF11, SIM1, ZNF461, EIF2A, MROH1,
ATP6AP1, MRPS30, EXD2, OGFOD1, HNRNPL, MAST4, SNRPA1, AP3D1, NCOR2, ADNP, IL10RA, ORC6, FBXO45, KLF7, ZNF564, SLC9A8, TGIF2, SIRT2, NOVA1, LRATD1, ERGIC1, TOMM20L, ANKRD23, PHKG2, ZNF436,
LRRC45, PTPRT, UBE2M, ZNF141, ISG15, OTX1, CCDC107, STARD9, ZNF554, NOP16, PHETA1, GSTO2, TRMT11, KDM4C, ZNF506, EPHB3, ZFP91, ARHGAP33, ZNRD2, SCPEP1, DOLPP1, NUP214, RPL27, TARS1, FCRL2,
PSMB1, BCL2L11, FBXW7, TSPAN32, ARPC5, SNRNP48, PRKRIP1, IGHM, MAML1, IGSF22, CINP, PPFIBP1, HOXD9, GSAP, MCMBP, RPL29, RPA1, TSPAN19, CRLF2, MBD6, GFOD2, IDI1, UBALD2, TNPO1, PARP8,
CD164, CALM3, GOLGA3, OLA1, DICER1, ITGA5, GARIN3, TECPR1, CHAC1, RAD9A, ZBTB20, TDP1, RGL2, SETDB2, RAB5IF, LENG1, TOMM40L, CDR2, ACAP3, RNF34, SF3B2, SLF2, PHPT1, RRAGC, BRF1,
ZC3H12D, NEDD8-MDP1, POGZ, GLS, TRIM35, MYD88, HNRNPK, DPH3, NET1, SERTAD1, FBXL20, HOXC12, UACA, MCM10, USP42, FER, ZNF775, PEDS1, RSPH4A, GHITM, DSE, RFC5, SLC25A29, ZNF77, SUGCT,
RDH14, GET4, SLC35F5, PRKAB2, CFAP43, SPC24, SESN3, LIPE, ZBTB8B, UPRT, RHBDD2, ZNF773, C17orf75, MCCC2, TYW1, TMEM132A, TLE6, CHD6, GPSM3, PCSK4, PDE9A, PBRM1, FCHO1, NOXA1, TNIP1,
BCL2L13, MCOLN3, MAD2L1BP, CPNE1, PCGF3, PLLP, PCIF1, CCDC43, LYPLA1, ZNF407, HMX1, SEC61A2, NHP2, ZNF625, SPATA2L, TCF19, MAP2K3, GCAT, BIRC3, MBOAT2, MTHFD1, CYB5B, DHCR7, TUBB3, EEA1,
NRP1, CCDC174, TCF3, HYCC1, MRPS25, UQCC5, CHIT1, CALM2, OMA1, OASL, CARNMT1, ACYP1, ISL1, CHCHD3, SHMT1, IFIT5, DENND2C, SLC25A36, CGRRF1, ZNF92, VMA22, MRPL54, JARID2, NDUFA11, BPGM,
CNNM2, TPP2, AP3B1, GNB1, AP3M2, ZFP90, DDX19B, PTPDC1, MEF2D, NEK2, SSBP1, DHCR24, SLC35F6, VAMP1, HEXIM1, HTT, KLF12, ZFAND4, HNRNPR, DRC3, RPA2, ACBD7, PANK2, VEZT, ATG101,
CFAP184, TMEM67, ZC3H6, E2F3, AASS, SEC14L4, DBP, CYCS, DGLUCY, E2F7, SNX3, PIP5KL1, TRAF2, MTOR, ZNF584, NUDT16, LIG4, ZNHIT2, POLR2L, CEBPA, EMG1, ZNF695, ZCCHC17, NCBP1, MSTO1,
PSMB3, PRDM2, NOC4L, STRBP, B9D2, FAM193A, STK40, PPP1R1A, CELF3, OGFR, FAM3C, BIVM-ERCC5, LMNB2, TRIM56, SCD, LETM1, ZFP1, OR51E1, UBIAD1, PXMP4, NTSR1, RNF7, PCDH10, CCDC106, AEN,
LIMS2, COMTD1, RNF20, SAMD11, DHX34, NAGLU, ARHGDIA, RCAN1, MARK3, TNKS, KRABD5, ZNF700, SEL1L2, RAB8B, SLC39A13, DCTPP1, GFM2, TARBP2, DLX6, PAFAH2, COQ8A, ECE2, GEMIN7, GPR180, PTPN13,
GSTA4, SPIRE2, SMG8, FAM199X, SCAF1, ZMYM3, NDUFAF1, C19orf47, EGLN2, FAM161A, MKRN2, CAPN10, ZNF786, PCNX1, PRPF8, HNRNPH1, FDPS, UMAD1, KIAA0319L, PCCA, RNF121, TPD52L2, ELF1, CRHR1, RPP14,
GALT, FAAP24, GSTCD, MED13, TMEM169, ZNF43, DENND2B, SS18L2, SBDS, CNTRL, GBA1, TLE4, ZNF791, FAM222A, SYCE2, TRIOBP, R3HDM1, RNASEK, XRCC1, IARS1, PDCD11, IRF5, BORA, TTLL9, BCAS3,
HIP1, RELCH, TMTC3, GLYR1, SH2D5, TULP3, CSTF1, ZNF493, SEC23IP, CCNB2, ETV3, PEMT, ZNF408, CNOT4, ARTN, ZNF367, FTSJ3, IRF7, MRPS11, MSANTD2, ZNF195, CORO7-PAM16, TGFB1, CHCHD6, CCL7,
GTF3C2, STX10, PLCG1, SLC4A1AP, PTPRS, MAPRE1, PTBP1, AASDHPPT, TM2D2, GAREM1, CTTNBP2NL, LRP6, MTF2, MAP3K11, ASPH, RSPO2, ULK3, PPIL1, ZSCAN20, ZBTB25, MCM5, MYH10, CSF2RB, NXF1, GNG11,
SMAD1, ATG4A, ATE1, TMEM256-PLSCR3, NDUFAB1, BCL6B, TGM3, APEX1, SLC30A1, CNOT6, PWWP2A, WARS1, CPT1B, CKAP5, SCRN3, ATP6V1G1, MKI67, TMEM63C, MCL1, CROT, DDX60L, HMG20A, CLSTN3, STX7, RPL36AL,
HLTF, EDDM13, UBE2S, MXD3, JUP, RPN1, PPCDC, SLC39A3, FNDC8, WRNIP1, PITRM1, HEMK1, NMNAT1, SMAD2, METTL13, RNF41, ESCO2, OAS2, GRSF1, H4C1, TNRC6C, C16orf95, TRAPPC11, TBC1D19, ZNF626,
DDIT3, HINT2, SERP1, PEX7, RAB40B, CAT, TNNT1, HACL2, RMI1, KDM1A, PTCD3, CHD9, BTD, RITA1, DDX10, CYTH2, CRIPAK, TUBA1A, ISOC2, CDC26, MAP1A, TEDC1, TMBIM6, FBXO16, TMEM101,
PTPN21, MTERF3, TTC12, CWC15, CCND1, LYSET, TEFM, WNT16, CCDC61, TNFRSF14, BRD10, ACLY, DCLRE1C, PTDSS1, ING5, FLYWCH2, HMMR, IRAG2, TPP1, CNOT1, FOXRED2, SAP30L, NUP205, TPGS1, SWT1,
COPG2, CBX8, FRAT2, AKAP13, MTFR1, BRWD3, CORO7, LAMTOR1, TIMM17B, UBAP2, TK1, FDXR, ZNF721, HYKK, MOCS2, USP32, DPEP2, VPS25, CPS1, MRPL4, LYL1, BIVM, HIKESHI, SLC43A2, INKA2,
ERV3-1, HDHD5, MAPK1, ETNK1, SMPD1, JTB, NDE1, ZNF770, NUB1, TRIM3, KDM4B, LHPP, HSD11B1L, CDC23, ADGRF3, CLASP1, RRAS, TRPV4, MSI2, AKAP7, ZNF431, BMP1, SOD1, CCDC134, CCDC66,
DNAI4, CEP131, SEC24C, ZNF44, C7orf57, PLD3, GTF2H4, CSTF2T, KANSL1, CNPY4, FKBP3, TTLL12, SPEG, B4GALT7, SERPINA1, SDHAF3, TBC1D22B, LMBR1L, BRD8, TNS3, ARID3B, PNRC1, SGMS1, ZNF549, STAT1,
ZNF20, ASCC1, DYRK1A, COL18A1, ECHDC1, NT5DC2, LMLN, AP5Z1, COL4A1, CYB561, GLO1, HPS5, THAP11, HYDIN, HSP90B1, ZBED8L, NT5C, L3MBTL3, EPN1, VPS26B, FAM220A, NLGN2, ABCF2, ATXN2L, TNRC18,
SLC38A12, NF2, SETD3, DAPK3, H2BC3, PABIR2, QRICH1, STYX, HLA-B, SLC12A4, KCTD5, HIPK3, RPS17, ZSWIM6, MED16, PROSER3, GTPBP3, MRPS12, HMGB1, MID1, PER1, GLCCI1, WBP4, CCDC85C, AURKB,
RUNX3, EBP, IP6K2, FNDC3A, TRIM69, CCDC146, SRCAP, JOSD2, PHF1, FLVCR1, RAB5B, EXOC4, MATCAP1, MIMS1, KLRC3, KLRC2, PANK3, INSM2, APBA3, FANCA, RAP2B, SFMBT1, CHLSN, L3MBTL2, VARS2,
ORC3, USP24, TRBV6-2, DROSHA, DDX50, TMEM165, UBE3B, TTC21A, SRP19, PIMREG, PARP3, PACSIN2, SNX8, PASK, NDUFB2, MAN1A2, RBMX, MYH9, CACNB3, HMGB3, ZBTB18, GINS2, ODC1, BRINP2, HDAC4,
SGPL1, ZNF417, HOXC5, LY6G6D, PPP2R5B, MIEF2, APLP2, RBL2, ZNF66, C5orf22, KLHL25, PCID2, MAGI3, ATP5MC1, HS3ST4, ANKRD27, SLC15A4, SNRPB, NOC2L, PIGT, ZNF276, ATRIP, DCP1A, CLK3, ARRDC4,
MTFR2, ZFYVE16, DNAL4, ZMPSTE24, CEP192, SPSB3, ARPC2, RBBP9, RHEB, ACAT2, HBP1, ZSWIM7, EMC2, FKBP1A, MBD4, SF3B6, BICRA, NAA25, MBTPS2, KNTC1, IRS2, FBL, RWDD4, C19orf81, ZNF776,
VPS11, RAB40C, KCNK1, MRPL44, YIF1A, TCEANC, CDC20, EP400P1, PRUNE1, STXBP5, DCUN1D2, STK25, DAZAP2, RPRD2, KDM8, WDR62, ARMC1, KLHL20, ACKR2, SLC19A2, GAD1, SELENOF, RALGAPA2, SMCR8, INTS9,
STON2, DNPEP, MRPL37, H2BC17, ZNF580, EVI5L, RBBP8NL, PDIA4, SORBS1, DPH2, CNBP, ARAF, LETM2, ZFAND2A, COPS2, GPHA2, ZNF774, GOLPH3L, DCP2, SGO1, UTP18, CAPS, HMGN1, RASGRF1, PPP2R5A,
ACTMAP, ANKRD10, GOLIM4, TOP3A, ATF4, INO80B, SMIM30, ZNFX1, AMIGO1, GATM, SLC9D1, ELAVL3, PEX19, IVD, AP3S1, ZNF732, MIER1, ARID3A, ANXA6, DLGAP3, FAM185A, MBNL3, NDRG4, DHTKD1, FOS,
CCNYL1, WDR89, RAP2A, ARL6IP1, GPR21, FASN, SPAG7, TMEM214, ARL6IP6, ZNF492, MAMDC4, BOLA1, SMC3, RTN4, NICN1, MTMR4, CALHM2, ACSS2, SREBF2, NXT1, PDAP1, LRIG2, CDK5, CCHCR1, CBFA2T3,
KAT6A, OPA1, COBL, SYNGR4, ARHGAP24, AP4B1, C2orf92, CABIN1, COQ6, NKAPD1, PLAG1, GPR27, KANK3, SCOC, TADA2B, DCAF4, TACC3, BCL7B, BAHD1, UBR1, RPS6KA5, TTC9C, HOMEZ, PRKCZ, PUM3,
NUP93, VGF, DNAAF11, CEP70, ZBTB40, UBE2C, FAR1, NAIF1, AKIRIN1, USO1, POLR2I, FKBP14, BAIAP3, SEC16A, JADE3, LARP4B, EIF2D, SNX32, GRN, PTPN18, WASF3, GTSE1, NUCLEOLIN, MTURN, IFIH1,
ITFG2, HYLS1, PLEKHA2, ZNF548, MRPS26, NUDT16L1, RAB4B, ZNF263, LMAN2, SEMA4F, RBAK-RBAKDN, STX5, BNIP3L, PCBP2, MTHFR, PHLDB3, LTO1, SEC22A, MED8, DNAAF3, ATP5F1E, HABP4, HK2, PGBD5, PKIA,
SIRPB2, UHRF1, RPL32, EIF1, OS9, UBB, SRP9, KIAA1958, LSM1, ZSCAN31, RANBP2, CCDC167, KCTD9, ZBTB32, MEX3C, SREK1IP1, MYL12A, DDX24, NAV2, CCDC190, RBM42, DHODH, UBP1, TXNIP, KIF1B,
CDK19, ALDH4A1, UBALD1, NSDHL, NFASC, FAM204A, MPP2, SIRAL1, MDC1, ALOXE3, LAPTM5, RIOK2, BTBD6, PCNT, OSTC, USP30, MTHFS, RFWD3, MYLK3, PAK4, SUPT7L, RBBP5, KLF6, UBE2Q1, ANKRD53,
POLM, BOD1L1, WHAMM, KMT2E, DSG2, TRIP4, ZNHIT3, SAP30BP, TMEM69, SLFN5, ALDH6A1, FAM111B, NDUFA6, DAXX, FBRS, DIAPH3, SBF1, EXOSC1, RPAIN, PHF6, SCAMP2, ULK4, ADAMTSL5, MGAT2, ATP11A,
SF3B5, FHIP1B, B3GNT5, ZNF837, ZNF671, MRPL55, ZNF165, BCAR3, ORC2, DAG1, DNLZ, IBTK, USP1, GPR176, AMDHD2, MBTD1, SIN3A, TLR3, MGRN1, RALGPS1, TXNDC9, FAM76A, ANKRD54, TRIM9, PPM1K,
NOL6, ATP8B3, DDIT4, ETV6, HIF1A, CEMIP2, ARPC5L, CREB3L4, CCDC148, FEM1A, RPSA, TSACC, PRDM10, LTB4R2, PCNX3, PPFIA3, PRPSAP2, RNF5, HDAC1, FRYL, OTUB2, OR4X1, LRFN4, STK24, TAF1C,
VPS51, ASF1B, RPA3, HLA-DRA, PLCXD1, DENND6A, ANAPC5, MAPKAPK3, STAG3, SLC4A7, CACTIN, ZBP1, MYO15B, DNAJB5, CENPX, ZCCHC2, CMKLR1, TYSND1, ZDHHC14, GRPEL2, ADAMTS1, CDX4, PRPF40A, ABTB2, CMC2,
CCDC30, FRS3, RFX5, B4GALT5, OIP5, ADPRM, ADCY7, PDIK1L, MINDY3, KLF5, ZHX2, UNC80, TOGARAM2, ANXA11, VEGFA, ZNF473, SNX15, PSME3IP1, TACO1, WFDC1, VCL, PRICKLE4, MOBP, GIN1, COMMD2,
COPE, SLC75A1, ZNF513, VPS35, FAM193B, PALB2, FAM117B, WDCP, BLOC1S3, AAMP, HSPB6, C12orf42, ACSS1, HS2ST1, UBN1, GTF2H1, VASH2, ZNF440, CDK5RAP3, ZNF667, EXD1, SLC4A2, SAR1B, CHMP4A, MFF,
XRCC3, JPT2, DERL3, CEP68, RHOA, KMT5A, PGAP3, ZSCAN2, CLDN4, HTD2, MNS1, TOB1, ZNF680, UCHL1, FAM32A, BAZ1B, WTAP, CETN2, BAP18, WWC2, CEP89, RECQL, MRPL40, HESX1, PINLYP,
LITAF, VPS45, TAGLN2, SLC19A3, PMVK, CCT6A, CREB3L3, FAM114A2, HMBOX1, BRI3, PIBF1, CCDC159, PXMP2, INSIG2, SIX1, PLA2G6, DNAH6, CENPP, BTN3A3, EEF1AKMT4-ECE2, DCTN4, ELOVL5, CLSPN, H2AX, TSLIG3B,
C12orf76, SIDT1, GK5, ID2, ACBD3, MAP3K7, NSMCE1, TRIM26, C21orf58, TUBB2B, SON, TNFAIP8, BMS1, ZNF319, AP5S1, RASA3, TRIB3, FGD6, POC1A, MVP, SLC35F2, PSMD10, TXNDC15, CDK16, RGS5,
PSMG3, MYL11, PQBP1, CXADR, IER5L, REG1B, IL23A, SNX11, PSMD3, OSBP2, APP, TEPSIN, DESI2, DCAF7, DPM1, VPS26C, ITSN1, SNRPA, MGAT4A, ZNF839, UBTD2, CGGBP1, OTUD4, MACROD2, C22orf39,
PLK4, ARL8B, CCL5, HNRNPAB, RPN2, RBM4, TALDO1, SP1, MSMO1, C19orf67, ERGIC3, PCNX4, KRABD2, BTG1, TMPO, PPP5D1P, TMEM229A, DIS3, ETV5, DYNLL1, ATG12, ARFGAP3, CHD4, PER2, PYCR2,
H2AC4, DST, PRSS23, NUCB2, SDHAF1, SNRPD2, EPHA7, INTS3, ZMIZ1, GTF2E1, SCAMP5, ELK1, CHD8, ACSF3, MAFA, OARD1, ZNF738, PPP1R3F, ZSWIM1, ZNF107, OSCP1, PRKAR1A, TRAF7, CAMTA1, USF3,
ZNF823, HYOU1, GATAD2B, IFT56, ING2, ACACA, ADAP1, CEP57, PLEKHH3, CFAP276, RBM6, C22orf46P, RPUSD2, LAPTM4A, KCNAB2, INTS4, ATP5PD, ING1, GABRG3, RAB18, CEBPG, TVP23B, C2orf42, ANP32E, SLIT3,
SCAI, ZNF681, SRSF11, BAIAP2, UBFD1, GTF3C1, ZNF443, NPHP4, TERF1, TELO2, RSPH1, PTMS, ZNF138, ZNF844, CORO1C, CEP41, ANKRD13D, ACTN1, ZNF737, C2orf72, NFE2L1, MAPK8IP3, MORF4L2, SLC26A6, POC5,
TRAFD1, RIMS1, NUDT2, TNFRSF12A, CCDC88C, RBAK, QRSL1, UBC, CWF19L1, NEDD8, TNRC6B, ZNF143, CSTPP1, RBM33, PHTF2, JUND, ZFTRAF1, IGF2R, B3GLCT, TTF2, COL11A2, SLC27A1, TAF1, KAT7, H2BC5,
TAF1B, PIP5K1C, SNRNP40, QARS1, NOP56, EPM2AIP1, TMCC2, SLC35E2A, ADRM1, DTWD1, NCAM1, ZNF211, NUP43, POLR1G, RNF185, NFYA, MED19, TMEM38A, ATP5IF1, TRIM68, SIX5, NPR3, TRMT1, NPAT, TNFAIP2,
AKAP17A, NUMB, HSPA1A, KIF20A, SLC26A2, CCT3, PLGRKT, FASTKD3, ZNF569, CDH22, SEMA3D, TRO, FYN, ZFYVE21, PIM2, PITPNM1, SHKBP1, TMEM128, MFAP1, TM7SF2, MGAT5, SQLE, FXR2, ADGRA3, SF1,
SPTBN4, ZNF726, MED29, PMS1, BRIP1, KXD1, SELENON, MIDN, ERICH1, POP5, HELQ, TMEM132C, SRP68, TBCD, C19orf73, DDX6, ZNF563, WIPI1, PIGS, ATG3, PDCD4, UBXN11, SNAP23, YBEY, TMEM160,
KNL1, C9orf85, SANBR, ZDHHC12, CELSR3, BLTP2, PLAC1, S1PR4, SFXN3, SEPTIN2, SND1, ELOVL2, MRPS31, POLR3K, OXLD1, PAPLN, PIDD1, SEC13, PYGB, ABCC2, ZBTB22, RPL17-C18orf32, UQCRH, MLEC, SHOX,
PADI2, STK11, FAM156A, FUBP1, TMEM167A, ASL, EHD2, MRE11, KDM3A, EMD, BSG, ZC3HC1, HINFP, GMNN, PLEC, PIN4, RAB11B, NME1, CDK18, PRMT5, ARID4B, CTNNBL1, PAQR4, C3orf18, FRMD5,
UVSSA, CSRP2, CALM1, MPHOSPH8, RTN4IP1, ARL17A, CLTB, SMOC1, SNRPF, BORCS8, MASTL, TAF5L, KIF22, IFNB1, HEATR5A, KIFC1, TBC1D2, COX8A, TSKU, SLC25A51, TMEM175, SNX12, RBM12, KLHL6, ARVCF,
XAB2, EIF4ENIF1, ABL2, GATA2, ATXN1, TUT1, ZSCAN18, TMEM198, AMN1, NUCB1, AFMID, PRELID3A, CFAP20, HACL1, RRBP1, FBXL19, HERC3, AARS1, IDH3B, ZNF519, ZNF669, NDUFB1, RNASE4, LRRIQ1, CDKL5,
HSD17B10, SLC11A2, ZSWIM8, NPR1, SLC25A3, DPY19L4, WDR25, GCH1, MDGA1, E2F1, SLC4A8, DISC1, BET1, STARD3NL, FOSB, DCBLD2, ERCC2, B4GALT1, ABR, RPS4X, TRAPPC9, H2AC21, MED30, COG2, DNAJC6,
ARMH1, NDUFAF6, SEMA3A, FBXO31, KDM4D, RPL11, ENTPD7, TECR, ARRDC2, STOX2, NOM1, WBP1, TMEM231, PATL1, CSRNP2, HNRNPA2B1, FZD2, CCDC88A, ARL16, ARL13B, PEDS1-UBE2V1, APOL6, EXPH5, ASIC2, ABHD8,
AZIN2, TENT5B, DPH7, DIAPH1, QTRT2, FAM174C, DIABLO, LPXN, ZNF596, EHMT1, TRIM2, CNTN1, LCA5, DDX27, ARHGAP21, PIP4P1, CDK4, REEP6, SHARPIN, IBA57, ZNF785, DNAJB9, KLK9, NRXN2, UVRAG,
RAB3A, PPP2R5E, STARD7, ZNF772, EXOC3L1, PRCP, LRRC10B, MC5R, ATF7, ADNP2, NCBP2, STARD5, PFN4, HAVCR2, ZNF555, MCU, ZFAND6, LRTOMT, THOP1, ARL2, MARCHF5, ADCY4, OSMR, SUCO, BAG5,
ALG10B, LAMTOR4, MEGF9, MCM3AP, PRC1, CTNS, UGDH, ZC2HC1C, TRAIP, HDAC11, CLASP2, FYTTD1, RHBDD3, TYK2, VPS36, PDZD7, HES1, TSSK6, CHN2, HMGB2, ATP2B3, DGAT1, CXorf58, FBRSL1, HSD17B8,
FMC1, COL1A1, DSTYK, CENPA, ANKRD2, ZNF253, CCNE1, WAC, FMN1, MCM7, VAPA, IGFLR1, VPS13C, KPNA1, UBE2T, MYO1B, SUV39H2, EXOSC2, TFCP2, MFSD12, POLRMT, RPL35, CREBRF, EDC4, EIF4E,
RANBP10, UXT, LZIC, ERCC1, BEND3, ATF7-NPFF, RREB1, PLEKHM3, ADD1, ACTB, DRG2, INAFM2, SESN1, CEP44, GATAD2A, CYP2R1, SLC46A3, CD2BP2, H3C15, SPCS2, PARD6B, GNA11, DMTF1, PAGR1, AP2A1,
MDGA2, TCAF1, DUS1L, NCAPG2, NOL8, RPL28, SF3A3, PPP1R3B, GPI, DFFB, YIPF2, LATS1, SLC30A6, YJU2B, TEKT3, DHX30, EIF3F, PIAS3, CCDC28A-AS1, MIIP, GMEB2, POLR1D, COTL1, DERL2, ABHD17B,
CLCN7, EFCAB6, ZNF875, SARS2, ZNF805, ARHGAP1, IFITM3, PLPBP, ERAP1, RRM2, OAZ1, HGH1, CREG1, NCF2, SKA2, MORN1, B3GALT6, MSH5, PPFIBP2, BRD9, CNNM3, TIGAR, ZNF768, FAM110A, MAP3K3,
TSLIG3C, IFNL1, IRX3, RUVBL1, ZBTB7B, CAB39, KIAA1549, PTCD2, SFR1, ERC2, RAB5C, MPLKIP, GPX4, RNF222, YWHAZ, KAT6B, RUMY2, H3C1, AKR1B1, EIF4E3, RPE, KIF18A, PRDM11, MRPL18, NELFB,
EEF1A1, RPL5, FUOM, RNF208, UBE2F, DPEP3, CTDNEP1, MORF4L1, IFT122, UBAP1, TPRG1L, TRIM11, ZBTB5, VTI1A, CDCA2, RAPGEF3, REC8, ANKRD11, YTHDF1, CASKIN2, RASGRP1, GALNS, TXNDC16, DTX4, RAD23A,
CBX3, MRPS16, DVL1, PAF1, CNPY3, ACAD10, HSP90AB1, IER2, GEMIN6, SUZ12, IFT27, SLC44A1, SLC16A3, APOC2, PIGN, ZDHHC23, ANKZF1, RARS2, ZNF655, TBCE, IQCB1, GRPEL1, MROH6, RBM8A, EME2,
NSL1, AHNAK, C16orf86, PRKCSH, VIM, STT3B, DMPK, MAEA, RHOB, CCP110, PRIMA1, SH3RF1, MRTFA, SLC2A6, CHCHD2, TUBB4B, NUBP2, GART, TTBK2, COX16, DPP9, GFPT1, HSD17B14, C10orf143, KCTD20,
KDM6A, SAP130, COQ5, HAUS7, CFAP161, RRN3, MAT2B, PHF3, SENP1, SIRT5, SYCP2, NUDT22, HNRNPUL1, CELSR1, HMGCR, XPNPEP1, ELP4, PPP1R7, TCTN3, ZNF627, PNPLA8, ZNF586, TIMM29, DUSP10, TSHZ3

Transcription factor: IRF3 (interferon regulatory factor 3)
